Curated Gene Ontology annotations of one organism
Evidence codes: ISS sequence or structural similarity

mitochondrial inner membrane (cellular component, GO:0005743)
- MT-CYB (Cytochrome b): located in, ISS

Organism: Myoprocta acouchy
